Organism: Homo sapiens
Source: Harmonizome dataset Klijn et al., Nat. Biotechnol., 2015 Cell Line Gene CNV Profiles
Set type: cell line
Association: gene-cell line associations by copy number variation of gene across cell lines
Measurement: copy number variation by microarray

High copy number (1638):
PDGFC, LOC100505784, RETREG1, ADAM5, ZNF622, CMBL, PLEKHA2, RNU7-1, ENO2, ATN1, C12orf57, LRRC23, TACC1, MIR4278, ANKRD33B, ROPN1L, CCT5, ATPSCKMT, TENT4A, LOC100133299, LOC100130744, OTULIN, OTULINL, TRIO, ADAM32,
ADCY2, SRD5A1, PTPN6, NSUN2, LINC01018, NCAPD2, ACRBP, LPAR5, ING4, ZNF384, CHD4, IFFO1, NOP2, PIANP, LOC100127974, GAPDH, SCARNA11, CD9, CD4, PTMS, CDCA3, GNB3, USP5, P3H3, MLF2,
GPR162, SLC2A3, HTRA4, LAG3, PHB2, SCARNA12, MIR200C, MIR141, LPCAT3, EMG1, SCARNA10, SLC2A14, UNC5D, VAMP1, MRPL51, TAPBPL, C1S, C1R, COPS7A, PLEKHG6, TNFRSF1A, TPI1, CFAP90, RNF5P1, FBXL7,
LINC03042, ANKH, MARCHF6, FGFR1, FASTKD3, SNORD123, SNHG18, MTRR, MIR4637, LOC100128508, RPL13P5, DSTNP2, SPSB2, SCNN1A, GRIN2B, CACNA1C-IT3, CACNA1C-AS4, TM2D2, MIR4458, MIR4458HG, TAS2R1, ADAM9, LOC285692, CD27, AKR1E2,
VWF, CACNA1C, MARCHF11, ETV6, LOC100130964, LOC401176, DDHD2, BAG4, LSM1, CD27-AS1, C1RL-AS1, C1RL, RBP5, MIR887, CLSTN3, LTBR, LETM2, PLPP5, LOC442132, KCNU1, ADAM18, NSD3, LOC401177, STAR, TSPAN9,
FAM234B, ANO2, ZNF107, DNAH5, HTR7P1, LOC100506314, HEBP1, CTNND2, EMP1, ASH2L, NTF3, LOC100128253, EIF4EBP1, LOC100507560, ADAMTS16, KCNA5, LINC01020, LOC100288778, FAM138D, IQSEC3, LOC729506, SLC6A12, LOC574538, SLC6A13, DDX47,
TMEM52B, LOC283440, ITFG2, FKBP4, NRIP2, RHNO1, FOXM1, LOC100507424, CACNA1C-AS1, USP46-DT, FIP1L1, RPL13AP20, KCNA6, GALNT8, GABARAPL1, APOLD1, GSG1, DDX12P, LOC728715, LOC100129223, PRMT8, A2ML1, RIMKLB, PHC1, M6PR,
LINC01559, LOC642846, USP46, MIR613, LNX1-AS2, CDKN1B, GSX2, LNX1, PZP, MANCR, SLC6A19, DCUN1D4, LINC00940, TEAD4, KLRG1, DCP1B, TULP3, ZDHHC11, A2M, LINC00612, A2M-AS1, BORCS5, LNX1-AS1, ADAM3A, LINC00705,
RPL21P44, CHIC2, GPR19, ACSM4, OVOS1P, BCL2L14, PEX5, CD163L1, LOC100653225, AICDA, MFAP5, CRACR2A, LOC100128816, KCNA1, MIR614, GPRC5D, GPRC5A, PZP2P, MIR1244-3, LINC00987, DUSP16, CCND2, B4GALNT3, FOXJ2, CD163,
CLEC4A, POU5F1P3, PDGFRA, GUCY2C, TIGAR, OLR1, CLEC7A, LRP6, LOC100506248, H2AJ, H4C16, SNORA9, CCM2, SNHG15, MANSC1, PRB2, C3AR1, PURB, MIR4657, FGF6, DYRK4, AKAP3, FGF23, STYK1, RAD51AP1,
FERRY3, NDUFA9, SEMA5A, CREBL2, MAGOHB, MYO1G, BRD9, PLBD1, ZDHHC11B, PRB3, SMCO3, WBP11, NECAP1, YBX3, LOH12CR2, CLEC9A, CCDC77, FAM66C, ZNF705A, FAM90A1, FAM86FP, NINJ2, CACNA2D4, CLEC1A, C12orf60,
CLEC2A, LOC100506159, APOBEC1, CLEC12B, CLEC12A, CLEC1B, ZMIZ2, KLRF2, CLEC2B, LRTM2, LINC01252, PPIA, H2AZ2, KLRA1P, PARP11, SNORA5A, SNORA5C, SNORA5B, CLEC4D, CLEC6A, LOC100128364, FASTKD4, KLRB1, LOC374443, IRX2-DT,
ATF7IP, KLRD1, CLEC4E, GRID2IP, FBXL14, GDF3, TAS2R19, ZNF853, KLRF1, NANOG, NANOGNB, CLEC4C, INTS15, ZDHHC4, NACAD, LINC00937, DPPA3, ADIPOR2, NKD2, SLC12A7, LOC340107, PRB1, TRIP13, ERC1, TAS2R10,
PRR4, ALG10, PRH1, TAS2R13, PRH2, TAS2R20, TAS2R50, TAS2R14, TAS2R7, TAS2R8, TAS2R9, KDM5A, KLRC4-KLRK1, KLRK1, KLRC3, KLRC2, KLRC4, CD69, KLRC1, LOC100049716, CLEC2D, CLECL1, LINC01194, MIR3649, WNT5B,
ADAM2, PRB4, LINC00942, LOC100506688, WNK1, PRDM9, LOC100506766, CDH12, ART4, PTPRO, LINC02899, LCE6A, SMCP, TPPP, RAD52, LOC100130219, SYT10, IVL, MGST1, LINGO4, CDH10, RORC, TDRKH, MRPL9, LOC100507420,
C2CD4D, EPS8, LOC100130746, EXOC3-AS1, GUSBP1, LOC100506217, EXOC3, CEP72, PURPL, CDH18, LMO3, SLC15A5, TMEM88, KDM6B, NAA38, MIR4456, STRAP, DNAH2, LOC100132111, RPL29P2, LOC100507403, PMCHL1, CYB5D1, EFNB3, SKP1P2,
DDX11-AS1, RERGL, CDC42SE1, TSPAN11, AHRR, MIR4635, SLC9A3, TP53, NDUFS6, MRPL36, SLC9A3-OT1, LOC100288152, PDE6H, CHD3, ARHGDIB, SCARNA21, DERA, LOC284023, LINC01511, CLPTM1L, RAB11FIP1, ADGRA2, BRF2, ERLIN2, LOC728024,
PLPBP, ERP27, MGP, ICE1, RERG, C1orf56, MINDY1, MLLT11, BNIPL, PRUNE1, GOT1L1, SCNM1, TNFAIP8L2-SCNM1, LYSMD1, VPS72, TIPE2, TMOD4, DDX11, ADRB3, PIP5K1A, WRAP53, CDH9, ZNF703, RFX5, LOC100507670,
ZNF687, PI4KB, SMARCC1, LCE1A, LCE5A, CRCT1, FGD4, ATP1B2, AMN1, PSMD4, H3-5, MIR4457, TMEM102, FGF11, CD68, TRAPPC1, KCNAB3, MPDU1, FXR2, SOX15, SAT2, SHBG, LCE1B, RBM6, CHRNB1,
RESF1, ZBTB4, SEMA6C, MON1A, GABPB2, KIF9-AS1, POLR2A, MAP4, FLJ13224, SINHCAF, CAPRIN2, CSPG5, SLC6A3, DHX30, KPRP, TAS2R68P, APEH, AMIGO3, RNF123, MST1, QRICH1, SCAP, DENND5B, TERT, ETFBKMT,
DENND5B-AS1, ANXA9, SPEM2, SPEM1, IPO8, P4HTM, SNORA67, SENP3, DNM1L, BSN, IP6K2, SNORD10, SNORA48, EIF4A1, SENP3-EIF4A1, TNFSF13, ZMYND10, PITPNA, TMEM115, CYB561D2, LCE1F, LCE1D, LCE1E, LCE1C, NPRL2,
RBM5, RASSF1, RBM5-AS1, MIR1226, SLC35G6, UBE2QL1, TNFSF12-TNFSF13, TNFSF12, IRX1, SETD2, BCL9, NBEAL2, ACP6, TOPAZ1, ZNF589, LOC100509445, TCAIM, MED10, NLGN2, YARS2, CCDC12, LINC02145, GLOD4, KPLCE, LINC01019,
NRADDP, CNTROB, LCE4A, TMEM89, ELP6, MIR711, UCN2, COL7A1, UQCRC1, SLC26A6, DBIL5P, LCE2A, PLEKHG4B, MIR4443, CAMP, PRSS42P, PRSS46P, PRSS45P, PRSS50, LCE2C, LCE2B, LCE2D, AKR1C6P, PIK3C2G, TMIE,
LCE3E, ULK4, PRKAR2A, USP4, GMPPB, MIR4793, CELSR3, NCKIPSD, IP6K1, CCDC127, ARIH2, ARIH2OS, CDHR4, INKA1, MIR5193, UBA7, SLC25A20, PRKAR2A-AS1, DALRD3, WDR6, MIR425, NDUFAF3, MIR191, IMPDH2, PDCD6,
OVOS2P, RHOA, DAG1, BSN-DT, GPX1, PIAS3, NUDT17, NICN1, AMT, TCTA, GJA5, MST1R, HYAL1, HYAL2, ALS2CL, TUSC2, QARS, USP19, NME6, LAMB2, PITPNA-AS1, C3orf62, STGC3, MIR4271, GEMIN4,
LOC100132057, LINC01138, PKP2, ZNF35, SHISA5, KIAA1143, KIF15, ZNF501, ZNF502, SPINK8, MIR2115, BICD1, ZNF197, NAA80, LSMEM2, HYAL3, IFRD2, SEMA3B, SEMA3F-AS1, LINC00941, PFKFB4, PTPN23, MIR3974, LRRC14B, GNAI2,
KLHL18, KIF9, MYO1C, PTH1R, MRM3, MYL3, LCE3A, LCE3D, LCE3B, LCE3C, TRAIP, CAMKV, ANO10, CDC25A, IHO1, SLC6A18, TREX1, GJA8, ATRIP, SLC38A3, GNAT1, TMTC1, LAMB2P1, LARS2, TMEM42,
MIR564, ZKSCAN7, SEMA3F, ZNF660, MIR566, CXCR6, FBXW12, MIR5087, INPP5K, FYCO1, LARS2-AS1, TGM4, SDHA, IRX2, CRIPTO, TLCD3A, IRX4, CCR3, LRRC2, LOC100132146, LPCAT1, NGLY1, THEM5, ZNF852, ZNF445,
TSG1, C3orf86P, LOC100506319, ABHD5, POLR3C, ZDHHC3, GPHRB, LOC284561, NBPF9, OXSM, EXOSC7, TMA7, TCTN3, LIMD1, MIR138-1, SLC6A20, LIFR, LIMD1-AS1, SACM1L, CCDC71, KLHDC8B, CIMIP7, CCRL2, CCR2, CCR5,
CCR9, PLXNB1, CCDC51, CYP26C1, LZTFL1, RTP3, LTF, ENTPD1-AS1, LINC00692, TOP2B, LOC100506858, CCR1, CTC1, PPP1R9A, AURKB, PDE3A, PLEKHA5, SNRK, THEM4, SNRK-AS1, PLCZ1, GAS7, ENTPD1, AZI2, CMC1,
CAPZA3, PFAS, MIR4442, EGFLAM, OPALIN, NTN1, ANKRD35, TMEM256, GRID1, RCVRN, AEBP2, LCOR, TRAK1, TMEM256-PLSCR3, CC2D2B, UBE2E2, MYH10, LINC00324, PLSCR3, CCNJ, MIR3157, ZNF518A, ZCWPW2, CLEC3B, TIMM22,
RPL13AP5, MIR4277, CYP26A1, BORCS6, MIR4521, CCDC42, PIK3AP1, ZNF385D, TLL2, MIR607, TMEM107, LINC00624, RECQL, SDHAP3, THRB-AS1, LOC728613, EGFLAM-AS2, MIR3650, LIFR-AS1, SEC61G, MYH2, MYH1, GOLT1B, GYS2, OVCH1,
TNK1, SPX, DNTT, RNF115, CTNNB1, DAP, TMEM238L, RBMS3, MYH4, GEMIN2P2, RARB, MYH8, MFSD6L, XCR1, MIR4792, SORBS1, MYO10, WSCD1, BLNK, PRPF8, RPL36P20, SLC25A35, RANGRF, APRG1, CDCP1,
EXOC6, EPHA7, SNORD118, PIK3R6, PER1, ALDH18A1, TMEM220, TMEM158, SLCO1B7, VAMP2, GRID1-AS1, SLCO1B3, GUCY2D, LDHB, SLCO1A2, PIK3R5, IAPP, SPDYE4, MOBP, UBE2E2-DT, SLC43A2, LOC100130876, PYROXD1, GLP2R, AIPL1,
RILP, TM9SF3, LINC00693, RPL15, NKIRAS1, NR1D2, PDZK1, CD160, RNVU1-7, NBPF11, GPHRA, MYRIP, LINC00691, MYH3, GASK1A, PIRT, MIR324, DLG4, SLCO1C1, THRB, SCARF1, SCO1, ADPRM, MAGOH2P, PHF23,
DVL2, ACADVL, POMGNT2, ELP5, CTDNEP1, GABARAP, CLDN7, SLC2A4, CMTM6, GOLGA4, HES7, UBE2E1, OPN4, LOC100652807, ARRB2, CCL3L3, TBC1D3B, STAC, SEC31B, CYP8B1, VPS53, MIR346, NXN, STX8, CCK,
CCDC13-AS1, CCDC13, EGFLAM-AS4, SNORA6, SNORA62, RPSA, NDUFB8, LYZL4, GPS2, ZBTB47, EOMES, KLHL40, FBXL2, HHATL, CYP2C18, LIAT1, LOC100506393, ACKR2, UBP1, HIGD1A, DYNC1LI1, NKTR, SS18L2, SEC22C, WNT8B,
MYH13, ALOX15B, ASGR1, NEURL4, LRRC3B, MMS22L, NDEL1, CRK, SLC25A38, KRABD1-AS1, KRABD1, VSTM2A-OT1, ZNF662, MIR4314, SORCS1, ALOX12B, EIF5A, LOC100130503, RTN4RL1, MIR128-2, YBX2, MYBBP1A, VIPR1, LOC728392, ITGA9,
ZNF620, ZNF619, RPL14, ZNF621, EIF1B-AS1, PKD2L1, MIR2113, ARPP21, GRIK2, SLIT1-AS1, HECTD2-AS1, EIF1B, EPM2AIP1, MLH1, SCD, ENTPD3, ENTPD3-AS1, HIF1AN, ARHGEF15, CYP2C19, SLCO1B1, HELLS, WAPL, CCR8, OLMALINC,
KLHL42, RAP1GAP2, SPNS2, LOC100505824, HYDIN2, NBPF12, PELP1, BLOC1S2, LRRFIP2, HECTD2, ST8SIA1, ALOXE3, SLIT1, CPEB3, LDB3, R3HCC1L, VSTM2A, STT3B, CSRNP1, TTC21A, DSTNP4, RNF222, RPL26, KRABD2, XIRP1,
DPH1, PITPNM3, CYP2C9, MIR3183, CX3CR1, CNOT10, GORASP1, CFAP52, GADL1, MANSC4, SMCO2, ASCC3, PTHLH, CHUK, WDR48, KIF11, PRH1-PRR4, PIMREG, CHD1L, CTDSPL, SLC52A1, LOC339166, KLHL32, DCLK3, ARHGAP19-SLIT1,
PDLIM1, PLD2, TRANK1, OSBPL10-AS1, ODF4, HHEX, ABCC9, KCNJ8, LOC100128288, MIR26A1, SGO1, SGO1-AS1, C6, SNORA12, CWF19L1, PCGF5, FFAR4, USP43, RBP4, AFG1L, OR1D5, ARHGAP19, CMTM7, CDC40, LOC728989,
MRPS35, REP15, KAT2B, SHISA6, WASF1, SERPINF2, ACSM6, ACVR2B, RPA1, ANKFY1, EXOG, CEP55, OXSR1, OVCA2, MYOF, TGFBR2, CDH6, MANEA, SORCS3, IDE, OR3A4P, TRPV3, TRIM71, ACAP1, SEC63,
SRR, CLASP2, DNAH9, LDB1, MYD88, ACAA1, RNGTT, BASP1-AS1, ETNK1, OSBPL10, RPH3AL, PDE6C, NPR3, EFHB, TBC1D12, PPRC1, SNX3, PDIA3P1, NOLC1, METTL24, PP2D1, NLRP1, CYP2C8, LOC284009, TRPV1,
YPLR6490, VILL, PLCD1, WDR81, MARK2P9, KIF1C, SGSM2, OR1D2, ELAC2, MNT, PLCXD3, SMTNL2, OR1G1, MIR3135A, METTL16, FOXO3, PSMB6, PLCE1, CRTAC1, LOC100506388, SERPINF1, TLCD2, ANKRD6, NOC3L, HPSE2,
DHRS7C, SCN5A, TBC1D32, UFL1, CLEC10A, MARCHF5, GHR, MIR22HG, MIR22, FHL5, ERLIN1, AMACR, PGAM1, OR3A1, ERGIC2, SUSD5, PTGER4, MMS19, ZDHHC16, MINK1, FMO5, TTC33, MIR212, MIR132, HIC1,
LYRM2, OXCT1, RIMOC1, KCTD11, TMEM95, CYB5D2, OR3A3, OR1E1, PHF21B, EXOSC1, LOC100288728, FBXO4, TMEM273, SCN11A, CMTM8, SCN10A, SNORD91B, SNORD91A, TSR1, UBTD1, PDZD2, CRTAP, MIR4643, SHPK, GGT6,
OR3A2, ASGR2, GOLGA7B, PCGF6, LOXL4, PDCD6IP, C1QTNF3-AMACR, ATP2A3, POU3F2, INA, SLC45A2, RPP30, DLEC1, CMAS, FBXL4, ZNF860, LOC441167, RPEL1, PRKAA1, STAMBPL1, ACTA2, C2CD5, RAB5A, KIAA0753, FRAT2,
FBXO39, RPL37, LOC100506548, SNORD72, HTR7, ABR, FRAT1, PRKAB2, GPD1L, OR1A2, TAF5, MDN1, FRA10AC1, RXFP3, POPDC3, POPDC1, GDNF, SLC22A13, POPDC1-AS1, RRP12, P2RX1, PAX2, TXNDC17, SLC35G1, SMG6,
AMD1, PRLR, MTMR12, FLJ32255, LOC730974, ACVR2B-AS1, SLC22A14, DDO, MAP3K7, NR2E1, PLCE1-AS1, BTRC, NUDT9P1, GOLGA7B-DT, BACC1, BCL6B, MIR497, MIR195, RNASEK-C17orf49, MIR497HG, SLF2, SLC22A16, CPN1, MED31, POLL,
BTAF1, YWHAE, CYB5R4, XYLB, RIPPLY2, SIM1, RNASEK, CEP162, GPR6, SCML4, TWNK, LZTS2, LIN28B-AS1, ZMAT4, ARMH3, MRPL43, NT5C2, OR1A1, LIN28B, LRIT2, LRIT1, ENO3, INCA1, CAMTA2, PFN1,
SPAG7, MED11, OR1D4, HPS6, FAM170B-AS1, CASP8AP2, FAM170B, LOC153684, LOC100132356, MIR1307, MIR1253, OR1E2, ALOX15P1, MIR4520-1, MIR4520-2, DERL2, MIS12, ANKRD2, C10orf62, UBE2G1, C17orf100, PITX3, ELOVL3, XAF1, TMPPE,
VSTM4, ANKRD1, ANXA2R, SESN1, CEP57L1, LOC100506908, FAS-AS1, FAS, ZZEF1, AGAP4, COX15, BASP1, ENTPD7, SMYD4, ARMC2, TMEM43, CDK19, LOC648987, ATP5MK, DNMBP-AS1, MIR579, CXCL16, ZFR, MIR4294, DPCD,
MIR3158-1, MIR3158-2, CCR4, GLB1, ADAMTS12, TEKT1, DNMBP, CLUH, ZMYND15, SLC13A5, KIF20B, ANKRD22, GJA10, LINC00865, FBXW4, SPATA22, ALOX15, FGFBP3, LOC100506639, C1QTNF3, XPC, CARD6, SLC25A11, CUTC, OGA,
PREP, NDUFAF4, C10orf95, C10orf95-AS1, SLC68A1, HACE1, ACTR1A, RRAGD, SLC16A11, LOC100506276, LOC100287632, DHX33, TRNT1, NUP210, CRBN, FLJ37201, RNF167, HPS1, SPNS3, MIR4685, HOGA1, SOBP, CNNM1, FGF8, NPM3,
SCIMP, LOC100130950, FAM184A, MAP2K4, SEMA4G, ZFYVE27, ZNF594, FUT9, CAPN7, MIR608, CDHR1, PANK1, CHCHD4, CUEDC2, PSD, FBXL15, MIR146B, NFKB2, BMPR1A, BACH2, FAR2, ABCC2, PIPSL, DROSHA, LOC100506606,
IFIT5, IFIT3, IFIT1B, RPF2, C17orf107, CHRNE, MRAP2, C1QBP, ZNF18, CTNS, FGD5P1, SORCS3-AS1, ZBTB35, MCM9, GPR63, GP1BA, OSTM1-AS1, ASPA, ASF1A, BORCS7-ASMT, SLC60A2, GTF3C6, AS3MT, SFXN3, PDZD7,
CNNM2, USP6, SFRP5, MIR4679-1, MIR4679-2, HS3ST3B1, ZFP3, BORCS7, IFIT1, WASHC2C, CCDC162P, LINC00670, TRARG1, LBX1, PYROXD2, LOC100506713, ZNF232, MIR1287, SLC6A11, FGD5-AS1, P2RX5, PPFIBP1, SH3BP5-AS1, MIR4279, MMRN2,
C5orf22, SLC25A28, LOC100506813, CYP17A1, LBX1-AS1, LINC00606, AK9, GLTPD2, GOT1, VMO1, KCNIP2-AS1, KCNIP2, MIR107, NKAIN2, LIPK, ALOX12, MIR4464, GBF1, SLC16A10, FIG4, LOC100506562, MGC12916, COQ3, PAFAH1B1, MCHR2-AS1,
MIR609, SNU13, NNT, LIPA, GSTM2P1, PDCD11, CFAP43, GSTO1, ORC3, SUB1, ATP9B, TNKS2, MIR4482, PTEN, P2RX5-TAX1BP3, SLC16A13, RGR, SLK, DNAJC21, LIPF, RARS2, MIR744, MIR548B, MROH2B, LGI1,
AGXT2, COL6A4P1, AKIRIN2, SELENOP, CCDC152, PDSS2, GABRR2, UBE2J1, PRKN, SFR1, SNCG, ADIRF, ADIRF-AS1, NIPBL, LINC00222, CYP17A1-AS1, FAXC, NR2C2, PARG, TRAF3IP2-AS1, SLC16A12, ANKRD28, TPRXL, NIM1K, KAZALD1,
FGD5, AGAP7P, ALOX12P2, IFIT2, OSTM1, C7, NFATC1, COX10, EMC6, TAX1BP3, PPP1R3C, LIPN, SETD5, MORN4, PPIL6, ZBTB24, TLX1, FYN, REV3L, MIR4636, TLX1NB, CD164, XRCC6, CAPSL, STN1,
WDFY4, GSTO2, MIR3134, GHITM, MRPS25, RBSN, MIR1269B, CH25H, LIPJ, CALHM3, BHLHA9, LSM3, GRAMD4, ME1, LIPM, CFAP206, MARCKS, MROCKI, TM4SF5, RWDD2A, MARVELD1, USP45, RABEP1, CCNC, TSTD3P,
PTPRK, RAD1, BRIX1, LINC00858, ZFAND4, NRG3, TNKS2-DT, CPLANE1, CEP85L, NUP88, CCSER2, RPAIN, THUMPD3-AS1, SPACA1, MCHR2, RNLS, AVPI1, KLLN, SMPD2, CDRT15P1, CALHM1, CALHM2, CTDP1, GOLPH3, COX10-DT,
TTLL12, COLQ, UGT3A1, MIR4270, CAMKK1, CCDC91, PARGP1, EAF1, METTL6, ATG5, DOP1A, PNISR, MIR548AI, ATAD1, SYNCRIP, MIR580, LMBRD2, HS3ST5, UBE3D, SUFU, NUP155, SLC35A1, GABRR1, LOC646719, MICAL1,
VGLL2, PGM3, SETMAR, WDR70, HRH1, ARHGAP44, HDAC11, MINPP1, PI4K2A, BRD7P3, THUMPD3, NNT-AS1, WBP1L

Set: NCI-H1703
